# autophagic vacuole

Organism: Drosophila melanogaster
Source: FlyBase phenotype annotations (phenotypic class, or the anatomical structure affected)

Genes whose perturbation gives this phenotype (6):
- Drp1 (Dynamin related protein 1): Drp1<KG03815> (somatic clone, cell autonomous) PMID:19562034
- vap (vacuolar peduncle): vap<KS67> PMID:12529440
- nmd (no mitochondrial derivative): nmd<k10909> (somatic clone, cell autonomous) PMID:19562034
- ab (abrupt): ab<k02807> (somatic clone, cell autonomous) PMID:19562034
- Xbp1 (X box binding protein-1): Xbp1<k13803> (somatic clone, cell autonomous) PMID:19562034
- Sec61alpha (Sec61 alpha subunit): Sec61α<k04917> (somatic clone, cell autonomous) PMID:19562034
